Organism: Homo sapiens
Source: CellMarker 2.0
Tissue: Peripheral blood
Condition: normal

Marker genes (11):
- MYL12A (myosin light chain 12A): experiment (PMID 34262563)
- S100A4 (S100 calcium binding protein A4): experiment (PMID 32747814, 34262563)
- CD45RA: experiment (PMID 33815388)
- LGALS1 (galectin 1): experiment (PMID 34262563)
- ALOX5AP (arachidonate 5-lipoxygenase activating protein): experiment (PMID 34262563)
- IL32 (interleukin 32): experiment (PMID 34262563)
- CD45RO: experiment (PMID 28777444, 33815388)
- S100A10 (S100 calcium binding protein A10): experiment (PMID 34262563)
- S100A6 (S100 calcium binding protein A6): experiment (PMID 34262563)
- CD3: experiment (PMID 28777444)
- LGALS3 (galectin 3): experiment (PMID 34262563)

Cell type: Memory T cell, Peripheral blood
Cell Ontology: CL:0000813
Papers: Intracellular Cytokine Detection by Flow Cytometry in Surface Marker-Defined Human Peripheral Blood Mononuclear T Cells. Current protocols in toxicology 2017 (PMID 28777444) | Mapping systemic lupus erythematosus heterogeneity at the single-cell level. Nature immunology 2020 (PMID 32747814) | Single Cell Analysis of Blood Mononuclear Cells Stimulated Through Either LPS or Anti-CD3 and Anti-CD28. Frontiers in immunology 2021 (PMID 33815388) | Mapping T Cell Responses to Native and Neo-Islet Antigen Epitopes in at Risk and Type 1 Diabetes Subjects. Frontiers in immunology 2021 (PMID 34262563)
